PMC5898914-elife-32332-supp4.xls-HS Splice Variants-Ensembl Gene Id MAP3K14
Homo sapiens, Enrichr library Rummagene kinases

Study: PMC5898914
Set type: gene sets mined from supplementary tables of open-access papers
Resource: https://rummagene.com/

Genes (17):
ZNG1B, RUMY2, ZNG1A, ZNG1E, RUMY3, GTF2H2C, SMN1, ZNG1F, RUMY1, DHRS4L2, DHRS4L1, RUMY4, SMN2, GTF2H2C_2, DHRS4, GTF2H2, ZNG1C
